microRNA set: Thoc6
Species: Mus musculus
Database: miEAA, miRTarBase mature

microRNAs (3):
mmu-miR-1194, mmu-miR-1195, mmu-miR-3089-5p
